# Regulation of Endothelial Cell Differentiation (GO:0045601)

Organism: Homo sapiens
Source: Enrichr library GO Biological Process 2026
Set type: genes annotated to a Gene Ontology biological process
Resource: http://www.geneontology.org/

Genes (9):
APOLD1 ATOH8 BTG1 CEACAM1 DSG2 NOTCH4 TMEM100 VEZF1 ZEB1
